microRNA set: FBLN5
Species: Homo sapiens
Database: miEAA, NPInter mature

microRNAs (22):
- hsa-miR-125a-3p
- hsa-miR-129-2-3p
- hsa-miR-1827
- hsa-miR-1909-3p
- hsa-miR-200b-3p
- hsa-miR-200c-3p
- hsa-miR-3161
- hsa-miR-369-3p
- hsa-miR-429
- hsa-miR-493-3p
- hsa-miR-542-3p
- hsa-miR-544b
- hsa-miR-552-3p
- hsa-miR-582-3p
- hsa-miR-592
- hsa-miR-599
- hsa-miR-608
- hsa-miR-637
- hsa-miR-766-3p
- hsa-miR-885-3p
- hsa-miR-892a
- hsa-miR-939-5p
